# GO0014070 response to organic cyclic compound

Organism: Homo sapiens
Source: miEAA, miRWalk GO mature

microRNAs (184):
hsa-let-7a-5p, hsa-let-7b, hsa-let-7b-5p, hsa-let-7c-5p, hsa-let-7e-5p, hsa-let-7f-5p, hsa-miR-1-3p, hsa-miR-100-5p, hsa-miR-101-3p, hsa-miR-103a-3p, hsa-miR-106a-5p, hsa-miR-106b-5p, hsa-miR-107, hsa-miR-10b-5p, hsa-miR-122-5p, hsa-miR-1226-3p, hsa-miR-1229-3p, hsa-miR-124-3p, hsa-miR-1256, hsa-miR-125a-5p, hsa-miR-125b-5p, hsa-miR-1260b, hsa-miR-1270, hsa-miR-128-3p, hsa-miR-1303,
hsa-miR-130a-3p, hsa-miR-130b-3p, hsa-miR-130b-5p, hsa-miR-132-3p, hsa-miR-133b, hsa-miR-137-3p, hsa-miR-140-5p, hsa-miR-143-3p, hsa-miR-145-5p, hsa-miR-146a-5p, hsa-miR-146b-3p, hsa-miR-146b-5p, hsa-miR-148b-3p, hsa-miR-149-5p, hsa-miR-150-5p, hsa-miR-155-5p, hsa-miR-15a-5p, hsa-miR-15b-5p, hsa-miR-16-1-3p, hsa-miR-16-5p, hsa-miR-17-3p, hsa-miR-17-5p, hsa-miR-181a-5p, hsa-miR-181b-5p, hsa-miR-181d-5p,
hsa-miR-182-5p, hsa-miR-183-5p, hsa-mir-186, hsa-miR-186-5p, hsa-miR-18a-5p, hsa-miR-18b-5p, hsa-miR-1908-5p, hsa-miR-191-5p, hsa-miR-192-5p, hsa-miR-193b-3p, hsa-miR-194-5p, hsa-miR-195-5p, hsa-miR-196a-5p, hsa-miR-197-3p, hsa-miR-199a-3p, hsa-miR-199a-5p, hsa-miR-19a-3p, hsa-miR-19b-1-5p, hsa-miR-19b-3p, hsa-miR-200b-3p, hsa-miR-200c-3p, hsa-miR-203a-3p, hsa-miR-205-5p, hsa-miR-206, hsa-miR-208a-3p,
hsa-miR-208b-3p, hsa-miR-20a-5p, hsa-miR-20b-5p, hsa-miR-21-5p, hsa-miR-215-5p, hsa-miR-221-3p, hsa-miR-222-3p, hsa-miR-223-3p, hsa-miR-224-5p, hsa-miR-23a-5p, hsa-miR-23b-3p, hsa-miR-24-2-5p, hsa-miR-24-3p, hsa-miR-25-3p, hsa-miR-26a-5p, hsa-miR-26b-5p, hsa-miR-27b-3p, hsa-miR-28-5p, hsa-miR-296-3p, hsa-miR-296-5p, hsa-miR-298, hsa-miR-299-3p, hsa-miR-299-5p, hsa-miR-29c-3p, hsa-miR-301a-3p,
hsa-miR-302a-3p, hsa-miR-302b-3p, hsa-miR-302c-3p, hsa-miR-302d-3p, hsa-miR-30a-3p, hsa-miR-30a-5p, hsa-miR-30c-2-3p, hsa-miR-30c-5p, hsa-miR-31-5p, hsa-miR-320a-3p, hsa-miR-324-3p, hsa-miR-331-3p, hsa-miR-335-5p, hsa-miR-337-3p, hsa-miR-338-3p, hsa-miR-339-5p, hsa-miR-340-5p, hsa-miR-342-3p, hsa-miR-345-5p, hsa-miR-346, hsa-miR-34a-5p, hsa-miR-34b-3p, hsa-miR-34b-5p, hsa-miR-34c-5p, hsa-miR-363-3p,
hsa-miR-365a-3p, hsa-miR-370-3p, hsa-miR-372-3p, hsa-miR-373-3p, hsa-miR-374a-5p, hsa-miR-374b-5p, hsa-miR-375-3p, hsa-miR-378a-3p, hsa-miR-3934-5p, hsa-miR-423-3p, hsa-miR-423-5p, hsa-miR-424-5p, hsa-miR-425-5p, hsa-miR-429, hsa-miR-449a, hsa-miR-449b-5p, hsa-miR-503-5p, hsa-miR-505-3p, hsa-miR-505-5p, hsa-miR-506-3p, hsa-miR-515-3p, hsa-miR-519a-3p, hsa-miR-519b-3p, hsa-miR-519c-3p, hsa-miR-519d-3p,
hsa-miR-519e-3p, hsa-miR-520a-3p, hsa-miR-520b-3p, hsa-miR-520h, hsa-miR-522-3p, hsa-miR-559, hsa-miR-562, hsa-miR-572, hsa-miR-589-5p, hsa-miR-590-3p, hsa-miR-615-3p, hsa-miR-620, hsa-miR-624-3p, hsa-miR-625-5p, hsa-miR-639, hsa-miR-652-3p, hsa-miR-654-3p, hsa-miR-657, hsa-miR-663a, hsa-miR-7-5p, hsa-miR-744-5p, hsa-miR-769-3p, hsa-miR-877-3p, hsa-miR-877-5p, hsa-miR-9-5p,
hsa-miR-92a-3p, hsa-miR-93-3p, hsa-miR-93-5p, hsa-miR-935, hsa-miR-942-5p, hsa-miR-96-5p, hsa-miR-98-5p, hsa-miR-99a-5p, hsa-miR-99b-5p
